telomere maintenance (GO:0000723)
Drosophila melanogaster, FlyEnrichr library GO Biological Process GeneRIF Predicted zscore

Set type: genes predicted for the term from their co-expression with genes already linked to it

Genes (10):
- BubR1 (Bub1-related kinase)
- Cap-D2 (CAP-D2 condensin subunit)
- emb (embargoed)
- Iswi (Imitation SWI)
- Klp61F (Kinesin-like protein at 61F)
- Nup154 (Nucleoporin 154kD)
- pav (pavarotti)
- Spc105R (Spc105-related)
- sti (sticky)
- Sym (Symplekin)
